# ZNF582

Organism: Homo sapiens
Source: Harmonizome dataset JASPAR Predicted Human Transcription Factor Targets 2025
Set type: transcription factor
Association: target gene-transcription factor associations predicted using known transcription factor binding site motifs
Measurement: association by computational motif search

zinc finger protein 582.  (NCBI Entrez Gene Database, 147948)

Genes (2500):
H3C7, H4C15, TFDP1, OR4M2B, ARHGAP9, ARL17B, SELENOP, OR4N4, SBDS, SMOX, PRPF38B, EIF3F, ESRP1, NTNG2, DYNLT5, LRIG3, SPINT4, DAB2, MDFIC2, GABRG1, DSCAM, OR4N4C, PDHX, H2AC11, SPICP3,
GIMAP7, RCOR2, SAMD7, ARPC4-TTLL3, SLC19A1, TBX21, KRTAP9-6, EPPIN, TMED7-TICAM2, ARHGEF9, PCDHA13, AKR1C1, GATA4, HAO1, SBSPON, SP8, NEUROD6, DUSP13B, COBLL1, PRSS48, JAK2, LCE6A, RTP3, BCAT2, NAT8,
LAMB4, KRT39, PPAN-P2RY11, FAM187B, CTNNA3, SLC39A13-AS1, CYP3A7-CYP3A51P, PMFBP1, SMIM11, TMEM272, LY86, AREG, ABCB11, FGF13, CLRN3, CDKN1B, NPFF, EVA1A, PPID, OR4N2, SLC38A1, OR51B6, API5, ASMT, EPPIN-WFDC6,
VAMP7, SPNS1, ADH7, SCOC, ARTN, SND1, CCDC196, SPATC1L, LYST, PRPSAP2, FSHR, SKA1, CWC22, ZNF215, EIF2B5, KCNE3, ZNF112, SALL2, NLGN4Y, MMP3, DECR1, PYDC5, ITFG2, TOR1AIP1, TARP,
METTL9, CAMKK1, TACR1, MAP4K2, OLIG1, DHX34, AKR1C8, SLC41A3, SLC25A15, KIFAP3, IL33R, IL18R1, CD40LG, CHEK1, CNTN1, GKAP1, CCDC7, MRPL37, GPR34, GABRG2, IFNA2, AP5Z1, CABS1, COL4A6, MOG,
ZNF683, PCED1B, C4BPB, ANKEF1, DYTN, OR51A4, LGALS13, DDIT4L, RNASEL, TMEM45A, SAXO5, TRPS1, SLC2A9, TIPE3, GPR141, OR4N5, SRI, SLC19A3, TPD52, COMMD2, PEDS1, H2BC4, AP4B1, GALNT18, LGALS12,
LRIG2, DCPH1, CTAGE8, RHAG, DEK, PCDHB11, DCK, ADORA3, ALLC, GPR158, PRR20E, CDH18, ZNF718, FHDC1, TNFRSF8, RERGL, TEX11, SPARCL1, ANKRD37, TMPRSS11E, SLC2A2, VLDLR, HAL, BATF, OR5A1,
SRFBP1, ENKUR, OMD, SCGN, UCMA, HIGD2B, BBS4, H2BC15, SYNGAP1, RCAN1, ETNK1, OR8G5, FAM236C, SPEF2, ANKRD20A1, TEX26, PPFIBP1, GEMIN7, SLC47A2, CPA4, PIGV, MUSK, TPM3, RGS4, COMT,
SRGAP2, SLC39A12, OR4F15, FCAR, LPGAT1, ATP5MG, PLEKHB2, ARMC7, BPIFB1, SLC25A26, SLC6A2, VIPR1, LRRTM2, GPA33, FRG1, NBPF19, UGT2B28, CATSPERB, PPP1R3C, CLCA2, HECA, ARHGEF33, PLXNB1, MARS2, ZNF727,
DUSP29, CNOT6, FAM240B, CLEC12A, CCL14, CD69, KIF1A, SH2D4A, GPR85, OR8A1, DSG3, MYL4, PLEKHA4, SRSF11, NDUFV2, FMN2, IFI44L, ANKAR, SNRPN, H1-1, MINAR2, NPRL3, GFRA2, IAH1, THSD1,
RAP2C, LHFPL1, SLC38A8, CLNK, IL1RAPL1, OR10J1, MUC15, RPE65, LILRB4, ZNF561, GPR18, KLHL38, FREM2, CCDC180, MMP1, INSYN2B, OR4C15, GCG, IRF2-DT, PURB, PTRH2, BTN3A2, MXD1, SEPTIN7, FTL,
ABCG1, HSPA2, VSIG4, ISX, SOX1, PROSER1, CLDN17, OR10AG1, MEIKIN, IFNA4, ACOXL, TNP1, YLPM1, ASPN, MMP26, ASB9, QTRT2, RNF114, CPT1A, APOF, FGF12, RASGRP3, DGCR6L, EXOC2, H3-5,
LRRN3, GMNN, GPX7, OR6C3, SCYGR3, PHF11, LIN9, ABHD12B, CABYR, TMPRSS11F, TAS1R2, CENPU, CTRL, TACR3, HSD17B4, OCIAD1, REC114, NPIPB13, YTHDF2, EN1, MSS51, CD1E, OR2D3, CTXND1, KRT23,
GTF3A, STX3, SLCO1C1, LGALS14, ACAA1, ZNF615, TMEM154, CCDC149, OR52E1, NPS, GDAP2, GNB5, TTC9C, HNRNPUL2, SDCBP, GBP4, PHACTR1, BLID, MUC16, OR7A10, OR10V1, MYH8, BLK, CEP170, RBM14-RBM4,
SMAP2, CD160, KLC3, PPBP, CCDC68, SLC35B3, IPCEF1, ASF1A, HEMK2, FGF10, ZPLD1, KLHL36, B9D1, KRT15, SV2C, NT5C1B-RDH14, PHEX, ZFAND2B, RPL21, PCDH17, CDH17, ZNF492, TAS2R9, IFNA10, BMAL2,
FUBP3, PTH2R, OR5AU1, GPHRA, CYP3A4, RTCA, PPP1R14D, NPFFR2, PCSK6, TUBA1A, BRDT, OR8K1, CCDC28A, IFNA17, YJU2, ASDURF, RMND1, OR2F1, SERPINA9, LCE4A, GLRX5, GET1, RRAD, SH3GLB1, MDH1B,
ARHGEF38, FOXB2, TUBA4A, CD5L, LRGUK, PCDHGA12, SGCG, SPMIP9, ZNF461, ZNF431, BASP1, ILRUN, SLC15A3, ZNHIT3, SNTG1, LRRC69, TRIM43, RGL4, ITFG1, LNC-LBCS, OR2T4, IFNA14, MYO16, RPL15, NINJ2,
ANGPT1, FHL2, APOBEC4, DDX17, PRR9, BRIX1, MAPK4, MRGPRX3, DDC, U2AF1, VIM, PPY, GPR174, PLCXD1, OR1B1, PRDX5, LLGL2, ABRA, SMOC1, MSANTD3, ALPK2, SMIM35, CSPG5, BRPF3, GLTPD2,
TECTB, SLC25A28, TCEAL4, WNT16, TEX53, FAT4, ERCC6L2, TYW1, DDI2, ACOT6, SLC10A2, GDE1, ZNF638, ARL14EPL, ICE2, NSRP1, KRT40, LINC02762, TBXAS1, PRAMEF9, NDRG1, VTA1, CHRNA9, TMEM74, CCDC81,
SEC11C, MSMB, IL33, KCNAB1, SMCO1, PGM5, RAB17, IGFL4, OR8B3, TXNIP, KRTAP5-3, SCML4, ARMCX5-GPRASP2, MALRD1, ANGPT2, TSTD1, HMGA2, NCDN, WIPI1, ITGA5, SNCG, ERVV-1, TMED6, RNASEH1, KCTD16,
NCOA3, UBTFL1, F7, BLNK, SEPHS2, FAM216B, KCNIP4, SNCAIP, LYZL2, H1-0, STON1-GTF2A1L, ARID1A, CAPZA1, SLC25A12, METAP1D, ST20-MTHFS, CD200R1, KNTC1, DNAJC5, GATA1, OR13G1, CCL2, MOCOS, C1QTNF9B, SERPINA10,
MIER3, CRYAB, DMRT2, IL13RA2, CHEK2, CSF1R, NOL6, MLLT10, AP5M1, SLC35H1, SULT1E1, ISG20, ADARB2, SCAF11, HRC, FAM171B, ZNF107, UBL4B, MOB2, ZNF547, TAF5, OR6C2, STAC3, A1CF, IFI27,
ZFAND4, ALPK3, PRSS12, OR2T5, MIA, DHRS7C, KRTAP10-4, ANKRD22, CHRNA5, DYNLT4, WDR26, ZNF566, CD207, LRG1, MRPL48, URI1, SCFD2, CSF2RB, IFI27L2, RPAP1, KRTAP9-4, TOX4, MAPRE2, SLCO1B1, POTEB3,
PRCC, RNF7, COL6A3, C1QTNF7, NCBP2L, JPT1, TLL1, OR1C1, FAM90A10, TMEM176A, FOXN3, TTLL4, BTNL9, ZMYM4, SCD5, SLTM, HMGN3, IRF9, HSD17B7, FCRLB, MARCKS, CDH19, TOR1AIP2, FAM185A, CFHR1,
SPDYA, SPACDR, KRTAP9-1, MVP, PA2G4, BTNL3, ABCA6, TANGO2, IQGAP3, FGFBP1, HOXD12, DHX33, PTPN12, FLYWCH1, AMOTL1, DKK4, OR5K4, CDC5L, DEFB136, RAB44, CDHR5, FRMD4B, OR6B3, ZNF518A, DDR2,
PTPMT1, HOXA2, HTR3E, FAM174A, P2RY12, NTRK2, GPX6, UGT2B15, GK, CLEC5A, ST6GALNAC1, PCDHGA10, EID1, ATP10B, ABCB4, PXDNL, WDR49, LRRC52, SEC23B, PATE3, OR2J2, SIGLEC8, TMEM14C, KRT34, NUDCD3,
DEFB110, SCG5, PCDHB10, LY6S-AS1, VPS52, RPS18, KLRF2, TMSB4X, SLC22A9, HNRNPCL4, DKK1, DUSP21, SPMIP6, LGALS3, SRP72, SLCO1A2, MED7, PCSK2, RRP1B, OR52N2, PDGFRA, MARVELD2, PLS3, KRTAP9-3, DLC1,
NCR1, RNF135, PNLIPRP2, ZNF593OS, IGF2BP1, TSC22D3, MYBPHL, PCDHA4, RHBDD2, WDTC1, SLC25A46, RNF113B, ZNF77, ZNG1C, KLF9, KLHL15, BPIFB2, PTGES2, DDOST, ADH1B, L3MBTL4, CCL20, VN1R4, MYO1H, GNG11,
CAAP1, MAML2, OLFML3, RBP4, DUSP12, ABRAXAS1, H2AC19, FRA10AC1, IMPG2, HOXA1, FOXM1, TEX12, AKR1B15, DUSP28, TULP3, SPATA45, NHLH2, JCAD, RBAK-RBAKDN, GYPE, IGFL2, TENT2, RAB40A, NDUFA2, DYNC1I2,
NUDT12, TSKS, PLA2G2F, IQCF2, ITM2A, ALDH1A1, ZNF212, PRAMEF1, PDZK1, MYO1E, FTSJ1, MS4A13, OPRPN, BSDC1, POLR1A, SLC30A10, MKS1, HAS3, HOXB4, PSMB6, SPMIP3, PLCL1, POLR2J3, PGC, CCT8,
SLMAP, CTXN2, DCAF8L2, NUF2, XPOT, CALML3, DTHD1, EFHC2, CCDC85A, ZNF716, TNXB, WNT5B, LRRC40, OR9Q1, FABP9, CD1B, MBIP, LYRM9, TGFBRAP1, TES, RASL11B, PGAP1, DNAI1, NCF4, WDPCP,
PLXDC1, HOXC4, FRMPD2, PTPRA, CALCR, KBTBD11, APIP, PDE4C, RHOH, P2RY13, RBM15, GC, GNRHR, CHUK, SHOC2, PDIA5, MTMR2, MAPK8, CBLIF, NANOGNB, GBP2, SPDYE4, PLPPR1, PIK3CA, ACSM2B,
RPL17-C18orf32, ZNF610, OR52N1, MUC19, GPRASP2, PECAM1, RPL5, CRLF2, OR4K13, AGGF1, OR2T35, CCL8, FST, RXFP4, OR2G3, LDLRAD1, DYM, FPR2, PSTPIP1, EIF2B3, PDHB, CDCP2, CFAP36, TMEM273, TMSB15C,
IL1R1, IZUMO3, KRT26, JCHAIN, CCDC141, DNTTIP2, TDO2, CDK3, EGFR, RRBP1, GNAT3, PELI3, NPIPA2, AJUBA, CEBPZOS, SPRR1B, BTF3L4, ADGRE1, TEX264, ARHGEF6, A4GNT, GSTM1, PCIF1, HDGF, SIX2,
GSTM5, PRAMEF8, ICE1, HMCES, ZSWIM5, DNAJC14, GSTM3, ASGR2, R3HDM1, IL7, INSL5, HIBADH, BLVRA, CLDN8, EDNRA, FGR, LAYN, MEIS1, PRAMEF12, SLC7A8, UBXN4, SLC39A8, C1D, MRGPRX2, NDRG3,
PRCP, MAP4K5, ABCC6, PRPS2, GINM1, AHCYL1, COL5A3, CREBRF, PTGFRN, CR2, CCDC61, SOAT2, TRPC6, OOSP2, KLHL6, ZNF479, TAB2, NPPA, FOXO1, ATP6V0D2, GDF10, ZMPSTE24, RNASE7, BCAP29, POM121C,
COX7B2, VPS13B, AADAT, EMILIN1, IFNA6, RAB1A, TIMMDC1, ALDH16A1, PYROXD2, PLGRKT, OR4D10, RSL24D1, PCCB, CYP2A13, GLI1, KRT1, CXCL13, KLC4, ARID3B, ZC3HAV1, HLA-DMB, MPP4, TTC39C, SYT4, OR10C1,
PXDN, ROPN1B, MT1X, KLRG2, TPRG1, ALG13, SCAF8, MARK4, SMPX, FBXO40, TMEM68, SQOR, PLPPR5, CTBS, USP44, SERPINA1, SLC45A3, SCN9A, FOXO4, TMEM260, KRTAP13-2, TXNL1, WDR7, ZNF121, CD3E,
CEP44, FBXO8, OR11L1, TOGARAM2, TEPSIN, NDUFAF8, RABGGTB, UBE2E1, ACSBG1, SPRR2B, SPATA31G1, USH2A, HLF, PTPN14, CYP26B1, HMMR, NUDCD2, HSPA12A, RAB38, ZBTB16, TRPC7, MPZL2, OR4Q2, SKOR1, PRR7,
OPLAH, NHLRC3, C2CD4D, LGSN, CAPZA2, ZNF287, LECT2, SPAST, DRG2, TMEM81, CXXC1, NEMF, GRHPR, MAN2A1, SOX4, IL7R, CDHR2, ZFAT, LILRB2, CEP162, SLC14A1, KCNJ13, OR14L1, NRIP2, ZRANB1,
PYCARD, PCDHB13, PRKCA, CMTM2, DDX4, PLCXD3, LCE2C, SFR1, EIF2B2, ZNF664, SLAMF1, POLGARF, MND1, DDAH1, HSPB3, CTSG, AQP8, PADI1, IFIT1, MMP13, E2F5, DNAJB1, COL8A1, AWAT2, OR10J4,
GJA3, TRIM23, CEACAM21, TMPRSS4, FNDC7, MYH13, ABLIM1, EMB, KCND3, ZGRF1, CHI3L1, OS9, PRPF38A, CALHM5, NOL3, HMGN2, RHOQ, CCZ1B, NEK2, EEF1B2, RXFP3, USP7, MYL12B, MS4A8, TNFSF18,
OR2T11, ARHGAP6, STX18, TAF1D, MED17, FAM156B, AMMECR1, GNG5B, KHDRBS2, PPP3CA, REXO2, KCTD2, SLC38A11, THSD7A, CXXC4, TMEM132A, ANKRD34C, ZNF81, CATIP, COMMD3-BMI1, NKG7, MOGAT1, OR5T3, EXOSC9, COLQ,
SRRT, GPT2, WDR3, OR8D4, LRMDA, SULT2A1, FAM229B, NPBWR1, PCYOX1, SLC37A1, TCF7L2, CLU, NSMCE3, OR52N4, ACACB, OR5AK2, CLCN4, GKN1, SLC1A6, SAGE1, CCDC47, PWP1, ZNF217, SNX15, KERA,
OR4S1, AKAP9, DPPA3, HEPN1, ALDH8A1, PDE4D, CRIPTO3, GPR50, CASP6, FOXA1, KNSTRN, PMVK, MAPK7, KLHL7, SPRR2D, IL1A, RCSD1, ARHGAP5, RBM33-DT, BHMT2, GRIA1, KCNK15, UMOD, VMP1, PIPOX,
SLC26A11, IFNA16, ZCCHC18, GSTA5, MYL1, ZPBP2, NGDN, ERI1, PALLD, FAM20A, IZUMO1R, ARNT2, NME9, PKD1L3, HOMER2, OPCML, SPECC1, ASB2, ACAA2, NF2, CD93, ATP10D, DMKN, SLC48A1, ARHGAP30,
WDR73, CYP2E1, KAT7, ARX, UBAP1L, CD5, ZBP1, IFNAR2, GPRASP1, ZNF608, GNRH1, ZFPM2, GSTM4, AKT1, KCNS3, OR5AN1, TRIM9, PCTP, GLB1L2, ABCA12, GLI3, LRRC8C-DT, TNFAIP2, METTL6, TRIM2,
OR51V1, KIF2A, CALCRL, OR4K2, TMPO, APOL3, TLR1, HYCC2, SCN2B, SCEL, ADAMTS6, TGFB1I1, STC1, AAK1, SPATA22, RAB3D, KANSL1, LCE1A, ZIK1, TATDN3, EGFLAM, TAF12, ADIPOR2, SSR1, TTC32,
ZAP70, GNAL, GRHL2, TBX22, LCLAT1, PCDHA2, UTP4, HLA-DQA2, APCS, CAPRIN1, ADHFE1, USP2, GCNT3, EXT1, SPRED2, VTCN1, YWHAZ, AKAP6, HTRA1, GDF5, CIB4, GRID2IP, VNN2, HOXB2, TCEAL7,
SEMA4D, TMPRSS3, OGN, SPATA31A6, COL4A5, PRR16, ADA2, TFAP2A, FASTKD2, EPCIP, TTC17, GLYATL1, GIMAP6, TGFBR3, MBD4, ART4, AKR1C3, ACBD7, SESN3, GRID2, ZNF76, ZFYVE27, LIMS3, ZFYVE19, PMEL,
MAP3K20, ST3GAL4, DEFA6, IRX4, GMCL2, TWF1, SLC16A13, CFAP91, LRPAP1, TPP2, SLC2A5, SH3BGRL, DHDDS, PUM2, PTPRQ, OXR1, GOLGA8B, GGTLC1, KRTAP10-7, PHF5A, ARMH1, RNASE12, ZNF8, TAS2R41, INSL6,
OVCH2, MDM4, TPRN, ECH1, PON1, IFITM10, KCNMB3, PNISR, SPATA16, SART3, IQCJ-SCHIP1, SPANXN1, RPS20, FASN, M6PR, IFNA7, TUBB2A, UTS2R, PTPN23, ADCY6, UGT2B11, TOMM22, TRIM42, COX7A2, PIK3C3,
PALMD, LRRC30, KIF24, GANAB, STAMBPL1, GPR137C, NAV3, CGAS, N4BP1, RHOJ, RNASE1, CAMK4, KRTAP22-2, PNMA2, PCDHGB7, PSG5, CDH4, HASPIN, PLIN4, STK24, NR0B2, EMILIN2, C8A, NELFCD, PGRMC2,
RSPH4A, CXCR6, AKAP11, UBAP2L, ZFYVE9, AMN1, OR5T2, ANGPTL7, DMRT1, TMEM69, HTR4, LRRC59, ZFYVE1, LIMK2, OTX1, RSRC2, PRND, CLCA4, MPZL3, GALNT3, NREP, TLK2, DEFB113, ATG16L2, KCNG4,
HEPHL1, CATSPERE, NLRP2B, PKIA, TIGAR, FXYD2, VAPA, MAGEA4, SERPING1, KCNK1, ZKSCAN2, RNF5, PLPPR3, FAM204A, OR7A5, RMDN2, SGPP2, OR7C1, OR1N2, DDX25, CYP8B1, PUS3, MICA, MMP24, ZBTB6,
SLC25A37, SCGB1D1, S100A9, COMMD5, FKBP14, MCOLN3, CATSPER4, ADCY1, ZNF185, SNED1, ZBTB48, OR51I2, SMPDL3A, DLGAP5, TMC5, LDB3, CMC4, CHRD, TAS2R50, GPR87, ZNF135, GIT2, EPGN, EHD4, ZCCHC10,
TTC4, BNC2, YIPF5, RNFT2, SIM1, HS6ST2, CTTNBP2NL, BTN2A1, TNFSF11, IRF2, BPNT1, CRYBG3, MUC21, WDR5B, PAX5, IQGAP2, RIOX2, CLK4, AADACL3, MEP1A, ZNF573, FAM217A, NLRP14, RAP1A, ZNF214,
LOC107987479, C1QTNF9, CYP2S1, PPP4R3B, NOPCHAP1, EVC2, CEACAM19, MON2, CXXC5, NRXN3, MAL2, FAM90A19, TNR, CXCL11, ITPRIP, EIF2S3, SLC30A6, ADCK2, RBBP5, PFKFB2, LGR5, PTGER2, DEPTOR, DPYD, CTAGE9,
NDUFB2, DSG2, FPR3, CA14, GDA, VPS50, COL3A1, TEX13B, NXPE2, OR2G6, NRIP3, PEDS1-UBE2V1, OR2M5, GALNT5, ZDHHC24, CASP10, NCLN, NME7, BLZF1, PCARE, NLGN4X, SLU7, PTTG1, VCF2, PKIB,
SERINC1, MYEOV, CER1, SFSWAP, HELB, ECM2, MEI4, SLCO2B1, PRKD2, CNGA2, CYCS, CNIH3, STRA8, IL15RA, RAB3GAP1, CRTAM, IL17RB, CCDC9B, PNLIP, FIGNL2, ATAT1, IFNK, XKR3, SLC4A1AP, PATE1,
SECISBP2, OR10A2, SPATA7, ADGRG4, OR4M1, SLC22A15, CYP4F3, CBARP, ZNF211, LRRC34, MS4A5, RPSA, CLDN10, GLRB, WWTR1, ZNF410, HMCN1, ARSL, RLF, BTN3A3, OR51M1, CBLL2, SERPINI1, PDCD10, TINAGL1,
RNF121, FBLL1, TOX, GBP7, BANF2, ATXN7, PSG11, BOLA1, CCL3L3, H2AC21, IQCN, LEO1, CTR9, NPEPL1, PLSCR5, CPQ, KRT18, NDUFS4, CUL7, ADM5, BPIFC, TTC9, ZNF793, BTBD2, ARHGAP25,
MBD3L3, PODN, DNAAF5, SP140, LCE3B, ALG8, ENC1, TAMM41, ADD1, NLRP8, THOC1, CEP112, ANKZF1, ATG9A, LACRT, PLA1A, KRTAP20-2, TPH1, SLC35G1, SPIC, ACKR4, UQCRB, KRT78, WTAP, S1PR3,
RBKS, CLCF1, TCP11, TLE4, MS4A3, PHOX2B, CCP110, EPHA7, UTS2B, WDR44, COPA, ZNF197, NEDD4L, ELOVL1, DRC11, CLEC4E, HPD, MTA2, CALB2, NXF3, IQSEC3, ICOS, ADAMTS3, TAFAZZIN, CTSA,
ALKBH8, GIPC1, H1-5, TAFA1, PDE3A, DUSP16, PANX1, CCDC80, ZNF446, FAM90A14, MRRF, RBM18, LRRC3, ADPRH, AQP7, OSBPL10, CCDC136, PHF10, CTBP2, CST9, TM7SF3, SLF2, ADIPOR1, MYH15, GTF2H2,
ZYG11A, MKRN1, ATP1A4, OR4K1, CNEP1R1, ST6GALNAC3, WNT6, MAD2L1, CTCF, LNX1, UGT2B7, RHEX, IRS4, DNAAF4, CCDC178, UBQLNL, XTBD1, BMP3, ARID2, SMIM29, KICS2, CNTF, EPB42, MGA, VSTM5,
CCDC179, POC5, GLCCI1, KCTD14, PSMD11, SMIM14, MOB1A, UGT2B10, KANK3, TNRC18, CHRNB2, PCDH20, HILPDA, ZNF738, GPR173, MGAM2, TSSC4, ASIC5, OR7D2, TMEM106B, KDM1A, RFPL4A, SYTL5, TEX46, ERLN,
HNRNPH1, CENPN, GPR151, GSTA2, TRMU, NAALADL2, SCGB3A2, PTX4, COL24A1, SACK1F, ARSK, SKIC3, KRABD5, MMACHC, INTS6L, ATIC, APLNR, CRYGC, ITPRID2, KYAT1, ZSCAN12, ALG14, OR4S2, SPANXA2, RPL22L1,
CNTFR, RPL18A, UAP1, ZSCAN20, NANOS2, N4BP3, CDC6, FBXO27, UBE2F, LMX1B, PCDHGA6, TDRD1, PCDHB4, FIGN, DCX, IFNA21, WRAP53, DPYS, PPP3R2, PRPS1L1, CCAR1, CEP126, H3-3A, ENTPD4, CLEC4M,
INO80C, UROC1, OTP, PRR23D2, HMGXB3, ZNG1B, NEIL2, CDR2L, SLC25A18, KBTBD3, TMEM14B, HPR, ANO3, LANCL3, KRT77, ARAF, MGAT4A, NNAT, PIK3IP1, HOXD10, SYCP1, ZPBP, MAGEB6B, TM4SF1, ABCB5,
ARSI, ICAM4, ABCG5, TTR, PLA2G3, OPALIN, SLC7A9, MAP7D3, TMEM95, RASSF7, OR2G2, CCKAR, AP3B1, H1-7, PAQR6, STRADA, ERGIC3, TMEM62, BCL6B, DPPA4, DNASE1L3, RHNO1, SEPTIN9, PRSS38, PTPN22,
RAVER2, DOK2, DNAH14, SLC9A7, HEY2, HSPA1B, NPIPB8, CTAGE1, LAMP1, TSFM, ATMIN, ODR4, GPR15LG, KCNE4, TMEM123, CLEC3A, YARS2, ZNF729, CABP7, HSF2, UPK3BL1, RPS21-DT, IGSF9, PTPN20, EFCAB7,
COPS7B, FNDC9, MRPL24, CLEC19A, TNKS2, REM2, SIGLECL1, ECT2L, SH3BP1, SLC25A36, ATXN3L, AP1M2, ARHGAP17, GAL3ST4, CA12, ZNF202, CEACAM8, OXA1L, OR2M7, GFM2, NSA2, NLRC4, OR13F1, ADAM32, CIBAR1,
DTNA, MED21, UTP25, SLITRK2, ALDH1A3, BRF2, COG3, OR4D1, NOL12, FXYD6-FXYD2, SCN3A, EPS8, ZNF835, LRRC18, HSD17B2, DDX10, GPR17, PCDHA12, TRPC5OS, CSRP1, LY96, ETS1, TRPM8, KCTD3, SLC18A1,
PPEF2, KDM8, AVPR2, PROK2, WFDC5, DACT3, GPX8, USP19, CYP3A5, ZNF519, KRTAP19-2, TMEM39A, RDH11, POGLUT1, ADAP2, TEFM, OR4C3, CHRNA2, PCYOX1L, PQBP1, PARD3, FAABTP, DSPP, PRKCH, ITGA4,
SPTBN2, TOP6BL, STEAP2, MYH6, GSTM2, TLCD4, PRSS23, METAP2, PLSCR4, OCSTAMP, ADGB, PLPP6, PSMG4, CYSLTR2, TYRP1, IFNA1, CHPF2, BOK, FAM111B, OR5H2, SLC52A3, LRTM1, IFIT2, ROM1, CHAF1B,
SAMD3, SNX31, RCC1, TMEM200A, SCPPPQ1, CDYL, ATL1, SLC25A21, RWDD3, PROP1, FAM241B, FANCI, NRP2, HLA-E, MROH6, PNKD, PCDH10, OR4D9, PGP, SHROOM4, EEF1A2, UBA6, RPGRIP1, FSHB, HTR1A,
RINL, PFKFB4, TIMM10, MRPS16, ALOX5AP, AP3D1, ATP1B4, MRPL13, METTL16, MYOM3, AKNA, VASH2, LAMC2, PROC, FAM149B1, HELT, KIAA0513, ADAMTS13, VEGFA, TXK, IFTAP, RIMKLB, EFCAB5, NDP, WARS1,
PHLDB2, NGLY1, CTAG1B, MMP2, JAM3, ARSA, CFAP299, SEC14L1, SMIM20, NAV2, CFAP97, ECRG4, ZNF559, ABCB6, DYNLL2, IFRD1, IPO9, OR51I1, SLC4A9, NOX4, PSMA4, KRTAP9-8, ADGRD1, ADGRF4, TMEM86A,
MRC1, CLEC12B, CRADD, CLIC2, FOCAD, PDE6B, FAM241A, ZNF395, TOP2A, B3GALT2, GABRA2, IFNA5, MTMR1, CSAG2, CALB1, WFIKKN1, BANK1, ZWILCH, NUBP2, SOFU1, PRAMEF2, TNFSF12, FMNL3, GARIN2, ZNF311,
OR8B2, KIAA0040, TSLIG3B, OR10AC1, CDRT15, PLA2G7, LAMTOR1, TGDS, HLA-G, ADNP2, SMCO4, FHL5, FBXO9, THUMPD3, TMEM207, CLEC4C, AARSD1, EPYC, GREM1, MAGT1, PSORS1C2, DGKA, PAPOLG, AFTPH, RTL4,
WASL-DT, CHCHD5, HAX1, ANO2, OR8J3, UBE2Q1, SARDH, RACGAP1, ALDH7A1, GGTLC3, LTBP1, ZNF778, GNGT1, OSER1, CALHM4, ZNF429, PLA2G4A, OPRM1, PPA1, BPIFA1, ASL, ST8SIA4, NEU3, PNMA6A, CITED4,
ELAVL4, FAM111A, DYNC2H1, ITPR1, P2RY1, CCIN, BICRAL, OR2T33, NPC1L1, FARP1, PLAC1, PRLR, MC4R, YTHDC1, HAPLN1, SLC49A3, GPX3, CNKSR2, CCDC38, MYO7B, E2F2, SLPI, GDPD2, AVPI1, DEFB105A,
GLDC, TNPO3, PTCD3, FOXN4, NR2C2AP, NSUN7, KRTAP19-1, GPR84, CCDC83, SENP8, AOC2, SESN1, CCL7, CEP57L1, METAP1, REG1A, RPUSD4, SLC2A10, REM1, SIRAL1, ADAMTSL2, AHR, DNAH12, TBC1D2, PHGDH,
ZNF697, DCAF6, TNFRSF17, S100G, NR2C1, TM4SF20, ABCA4, SLAMF9, SNRPD2, DCC, EBLN2, KIF20B, RPL39L, RARS1, ZNF257, FLRT2, LBP, PLEKHG7, APPL2, KRTAP9-7, TPBG, CD163, NAB1, RAB3C, KCNA5,
ZNF385A, ATOX1, NOXRED1, TAF11L9, EXOC1L, TAF11L7, TAF11L10, TAF11L8, MAGEA9, BANP, ZNF285, CAPN3, KRTAP19-3, AHCYL2, KREMEN1, PNPLA1, TNFSF8, C5AR1, XPNPEP2, SYT12, SLC33A2, TRIM72, ABCA9, TAFA4, ZMYM5,
SHOC1, ASNS, CHMP4B, LRRC9, DYNC2I1, KRTAP9-2, TINF2, RB1CC1, SPRY1, HOXA6, NUSAP1, OR1J4, ZNF24, OR5D13, SLC35G5, HOPX, LALBA, RNF222, OR8J2, FBLN1, COXFA4L2, P2RX7, PM20D1, LANCL1, IL2,
SMYD1, ACE2, HLA-DQB2, SLC39A10, HINT1, SEMA3A, MLYCD, ADAM7, CEP350, TENM2, LDHC, GPATCH3, DENND10, VCF1, CDH13, DEFB131B, RIMS1, CSTF3, EMC4, LCE1C, EDA, ESS2, APBB1IP, JUN, PARD3B,
TTC8, SMIM38, GALNT15, ZNF705G, GARS1, YEATS4, NPY5R, LRRC55, TMEM135, MUTYH, MACROD2, ROCK2, GNB4, MRPS35, EDA2R, LYVE1, PPP1R27, KCNN2, GP1BB, TACC2, ANKRD26, UNCX, DKK3, KRTAP27-1, IPO11,
SPTA1, HOGA1, PPP1R37, DLGAP3, OR6J1, KLRC1, GSR, RIC8A, OR9I1, CLEC10A, OR1D2, OR5AL1, HRNR, PITPNC1, LPAR3, CYP2W1, PRMT6, SPATA31F3, EVI2A, CSNK2B, KAT14, TPPP2, MRPS11, MRPL46, ATAD3B,
RXYLT1, ZNF831, LMOD3, HDAC1, OR2K2, PTPN6, S100B, TEKT3, ACAP2, SLC16A9, KDM5D, MPG, VSX1, ALG1L2, RPN2, FMC1-LUC7L2, ZNF765, OR2AJ1, FSCN3, ASB5, SLC44A1, TEX47, NCOA4, POC1B-GALNT4, F2RL2,
H2AL3, FOXN2, DEFB107B, OR2T7, GMFB, ASB11, PCDHA8, TMEM92, NUP93, GIMD1, RNF43, RSKR, CHRNA10, FASTK, KCNN4, PDCD4, CACNG7, ZNF514, RARA, ZNF2, EML4, FAM163A, VPREB1, BMP6, PHF24,
GCNT2, QDPR, OR10K2, ST6GALNAC6, GSTK1, PSMB1, ACAP1, RIDA, ITGA2B, CBR1, ZNF599, DYNC1H1, ITCH, MS4A4E, SMIM18, TFEC, KRT9, GPR183, IL36A, SPAG11A, PSMA5, PDCD6, PLGLB1, HDAC11, MEMO1,
IFNE, MED12, CHMP2B, SERPIND1, MANBA, EPS8L1, ASB18, RBL1, SERP2, BTLA, CFHR3, PLOD2, FBLN2, STARD10, CD274, STXBP3, DNAJC21, TMPRSS13, HNRNPCL1, MROH9, HCRT, NLRC5, OR52L1, KCTD15, KLHL28,
MAGEA3, CWF19L1, FANCC, HTATIP2, DFFB, SRY, NFIL3, PSPN, SERPINA6, OVOL1, H2AZ2, SERPINB5, NUP153, PFKFB1, PRKCQ, SEC22A, ABCA13, LIPT1, RFTN1, TSGA10, MRS2, ITM2B, TAFA2, BRIP1, SACK1B,
DSCC1, ARAP1, TXNRD2, SHROOM1, TRIM75, PPL, FREM1, PLEC, CDADC1, HOOK3, ZNF222, QNG1, DPP10, ZGPAT, OTOGL, ZNF354A, SCIN, ATF3, KRTAP10-11, GZF1, ANKRD60, PDYN, LGI1, COA7, DNAJC9,
ZNF415, HAGHL, ANXA6, KRABD4, OR52W1, CRMP1, MFF, ETHE1, PAX6, AHSG, SSTR1, TPM2, JKAMP, TAF1B, L3HYPDH, HIVEP2, DPY19L2, CSTA, REP15, PF4V1, ZNF800, NME4, DOLPP1, ZNF850, CLMP,
LOC390937, MS4A15, DNMBP, CCNYL1B, H1-4, CCDC78, DDI1, EHHADH, SYPL2, KRTAP4-8, TSPY10, CTXN3, ACSL3, PNMA5, TWF2, CT45A8, F12, BTNL2, EEF1AKMT2, ISLR, ZNF595, BCL2L11, ADGRB3, FBXL7, HSFY1,
RESP18, CST7, CCDC158, NRGN, KNCN, TXNDC12, ADAM2, ZNF550, RASGEF1B, PLD4, AKR1E2, ARL2, CYP21A2, CDH11, TLX3, COPS5, LDHB, ALS2, PCP4, PRMT5, KLHL1, GFM1, MAGEB5, PSEN2, INO80B,
PNPLA3, CD4, SULT1A2, ATP13A5, LAMP2, SDHAF1, CLN3, ANLN, HTR2B, ZNF543, CPSF1, TTPAL, GLYAT, LYZL1, ECI1, ADGRA3, WDHD1, NOTCH2NLB, CTNNA1, TARM1, SLC17A6, SLC9C2, LMTK2, ELMO3, TLR9

Link: https://ncbi.nlm.nih.gov/gene/147948
